Organism: Homo sapiens
Source: miEAA, GO Annotations indirect mature

microRNAs (288):
hsa-let-7a-5p hsa-let-7b-5p hsa-let-7c-3p hsa-let-7c-5p hsa-miR-101-3p hsa-miR-103a-3p hsa-miR-106a-3p hsa-miR-106a-5p hsa-miR-106b-3p hsa-miR-106b-5p hsa-miR-107 hsa-miR-1178-3p hsa-miR-1185-5p hsa-miR-1202 hsa-miR-1208 hsa-miR-1224-5p hsa-miR-1226-3p hsa-miR-1227-3p hsa-miR-1229-3p hsa-miR-124-3p hsa-miR-1247-3p hsa-miR-1252-3p hsa-miR-1257 hsa-miR-1260a hsa-miR-1260b
hsa-miR-1277-5p hsa-miR-129-5p hsa-miR-1297 hsa-miR-1301-3p hsa-miR-1304-5p hsa-miR-1305 hsa-miR-130b-3p hsa-miR-130b-5p hsa-miR-140-3p hsa-miR-1468-3p hsa-miR-146a-3p hsa-miR-149-5p hsa-miR-155-5p hsa-miR-15a-5p hsa-miR-15b-5p hsa-miR-16-5p hsa-miR-17-5p hsa-miR-181a-2-3p hsa-miR-181a-5p hsa-miR-181b-5p hsa-miR-181c-5p hsa-miR-181d-5p hsa-miR-183-5p hsa-miR-186-5p hsa-miR-188-3p
hsa-miR-190a-3p hsa-miR-190a-5p hsa-miR-190b-5p hsa-miR-1910-3p hsa-miR-192-5p hsa-miR-193b-3p hsa-miR-195-5p hsa-miR-196a-5p hsa-miR-197-3p hsa-miR-199a-5p hsa-miR-199b-5p hsa-miR-19a-3p hsa-miR-19b-3p hsa-miR-200a-3p hsa-miR-202-5p hsa-miR-204-5p hsa-miR-205-5p hsa-miR-2054 hsa-miR-20a-5p hsa-miR-20b-5p hsa-miR-21-5p hsa-miR-215-5p hsa-miR-216b-3p hsa-miR-218-5p hsa-miR-221-3p
hsa-miR-23a-3p hsa-miR-23b-3p hsa-miR-25-3p hsa-miR-26a-5p hsa-miR-26b-5p hsa-miR-298 hsa-miR-29a-3p hsa-miR-301a-5p hsa-miR-301b-5p hsa-miR-30c-5p hsa-miR-3115 hsa-miR-3119 hsa-miR-3143 hsa-miR-3148 hsa-miR-3156-3p hsa-miR-3163 hsa-miR-3167 hsa-miR-3180-5p hsa-miR-3191-5p hsa-miR-3192-5p hsa-miR-3194-5p hsa-miR-32-5p hsa-miR-320a-3p hsa-miR-326 hsa-miR-328-3p
hsa-miR-329-3p hsa-miR-331-3p hsa-miR-335-5p hsa-miR-337-3p hsa-miR-340-5p hsa-miR-342-3p hsa-miR-34a-5p hsa-miR-34c-5p hsa-miR-3605-5p hsa-miR-3606-3p hsa-miR-3617-5p hsa-miR-362-3p hsa-miR-363-3p hsa-miR-3646 hsa-miR-367-3p hsa-miR-3679-5p hsa-miR-3689d hsa-miR-369-3p hsa-miR-3692-3p hsa-miR-3714 hsa-miR-374a-5p hsa-miR-374b-5p hsa-miR-376a-5p hsa-miR-377-3p hsa-miR-377-5p
hsa-miR-3915 hsa-miR-3921 hsa-miR-3922-5p hsa-miR-3924 hsa-miR-3927-3p hsa-miR-3941 hsa-miR-3972 hsa-miR-3978 hsa-miR-409-3p hsa-miR-410-3p hsa-miR-412-3p hsa-miR-421 hsa-miR-423-3p hsa-miR-423-5p hsa-miR-424-5p hsa-miR-4262 hsa-miR-4272 hsa-miR-4282 hsa-miR-4304 hsa-miR-432-5p hsa-miR-4325 hsa-miR-4328 hsa-miR-433-5p hsa-miR-4422 hsa-miR-4423-3p
hsa-miR-4427 hsa-miR-4436b-5p hsa-miR-4440 hsa-miR-4451 hsa-miR-4465 hsa-miR-4496 hsa-miR-449a hsa-miR-449b-5p hsa-miR-4504 hsa-miR-4512 hsa-miR-4524a-5p hsa-miR-4524b-5p hsa-miR-455-5p hsa-miR-4643 hsa-miR-4653-5p hsa-miR-4659a-3p hsa-miR-4659b-3p hsa-miR-4676-5p hsa-miR-4680-3p hsa-miR-4689 hsa-miR-4753-5p hsa-miR-4768-5p hsa-miR-4797-5p hsa-miR-484 hsa-miR-488-5p
hsa-miR-493-3p hsa-miR-497-5p hsa-miR-4999-3p hsa-miR-5006-5p hsa-miR-5011-5p hsa-miR-503-5p hsa-miR-5047 hsa-miR-505-3p hsa-miR-505-5p hsa-miR-5092 hsa-miR-513a-3p hsa-miR-513c-3p hsa-miR-5187-3p hsa-miR-519a-3p hsa-miR-519b-3p hsa-miR-519c-3p hsa-miR-519d-3p hsa-miR-520a-5p hsa-miR-525-5p hsa-miR-526b-3p hsa-miR-542-3p hsa-miR-543 hsa-miR-545-3p hsa-miR-548a-3p hsa-miR-548ac
hsa-miR-548an hsa-miR-548ao-5p hsa-miR-548ar-3p hsa-miR-548at-5p hsa-miR-548au-3p hsa-miR-548ax hsa-miR-548az-3p hsa-miR-548az-5p hsa-miR-548bb-3p hsa-miR-548d-3p hsa-miR-548e-3p hsa-miR-548e-5p hsa-miR-548f-3p hsa-miR-548h-3p hsa-miR-548l hsa-miR-548n hsa-miR-548p hsa-miR-548t-5p hsa-miR-548z hsa-miR-550b-3p hsa-miR-5571-5p hsa-miR-5580-3p hsa-miR-5582-3p hsa-miR-5585-5p hsa-miR-5680
hsa-miR-5689 hsa-miR-5692b hsa-miR-5692c hsa-miR-575 hsa-miR-587 hsa-miR-596 hsa-miR-603 hsa-miR-6086 hsa-miR-6124 hsa-miR-6134 hsa-miR-624-3p hsa-miR-627-3p hsa-miR-629-3p hsa-miR-641 hsa-miR-646 hsa-miR-6504-3p hsa-miR-6508-5p hsa-miR-6509-3p hsa-miR-651-3p hsa-miR-651-5p hsa-miR-6511a-5p hsa-miR-6513-3p hsa-miR-653-3p hsa-miR-6776-3p hsa-miR-6777-3p
hsa-miR-6799-5p hsa-miR-6809-3p hsa-miR-6817-3p hsa-miR-6826-5p hsa-miR-6831-5p hsa-miR-6833-3p hsa-miR-6838-5p hsa-miR-6851-5p hsa-miR-6854-5p hsa-miR-6858-3p hsa-miR-6858-5p hsa-miR-6873-3p hsa-miR-6875-3p hsa-miR-6880-5p hsa-miR-7110-3p hsa-miR-7156-3p hsa-miR-7158-5p hsa-miR-7159-5p hsa-miR-744-5p hsa-miR-7703 hsa-miR-7705 hsa-miR-7844-5p hsa-miR-7847-3p hsa-miR-7978 hsa-miR-8066
hsa-miR-8067 hsa-miR-8485 hsa-miR-876-5p hsa-miR-877-5p hsa-miR-891b hsa-miR-9-5p hsa-miR-922 hsa-miR-92a-3p hsa-miR-92b-3p hsa-miR-93-3p hsa-miR-93-5p hsa-miR-95-5p hsa-miR-99a-5p

microRNA set: RNA stem-loop binding (GO:0035613)
